Organism: Homo sapiens
Source: Harmonizome dataset GO Molecular Function Annotations 2025
Set type: molecular function
Association: gene-molecular function associations from curated gene annotations
Measurement: association by literature curation

Genes (25):
- PLEKHA5 (pleckstrin homology domain containing A5)
- KIF16B (kinesin family member 16B)
- WIPI1 (WD repeat domain, phosphoinositide interacting 1)
- WIPI2 (WD repeat domain, phosphoinositide interacting 2)
- CLVS1 (clavesin 1)
- SNX14 (sorting nexin 14)
- TPCN2 (two pore segment channel 2)
- HIP1 (huntingtin interacting protein 1)
- RAG2 (recombination activating 2)
- PTGES2 (prostaglandin E synthase 2)
- PLA2G4E (phospholipase A2 group IVE)
- COMMD1 (copper metabolism domain containing 1)
- ATP13A2 (ATPase cation transporting 13A2)
- SH3PXD2B (SH3 and PX domains 2B)
- WDR45B (WD repeat domain 45B)
- PLEKHA4 (pleckstrin homology domain containing A4)
- HIP1R (huntingtin interacting protein 1 related)
- SESTD1 (SEC14 and spectrin domain containing 1)
- WDR45 (WD repeat domain 45)
- PHLDA3 (pleckstrin homology like domain family A member 3)
- JPH2 (junctophilin 2)
- CLVS2 (clavesin 2)
- SNX3 (sorting nexin 3)
- MAPKAP1 (MAPK associated protein 1)
- WASHC2C (WASH complex subunit 2C)

Gene list: phosphatidylinositol-3,5-bisphosphate binding
Interacting selectively and non-covalently with phosphatidylinositol-3,5-bisphosphate, a derivative of phosphatidylinositol in which the inositol ring is phosphorylated at the 3' and 5' positions. (Gene Ontology, GO_0080025)
Link: http://amigo.geneontology.org/amigo/term/GO:0080025
